microRNA set: growth factor binding
Species: Homo sapiens
Database: miEAA, miRPathDB GO Molecular function mature

microRNAs (14):
hsa-miR-29c-3p hsa-miR-145-5p hsa-miR-133a-3p hsa-miR-140-5p hsa-miR-126-3p hsa-miR-125a-5p hsa-miR-22-3p hsa-miR-29b-3p hsa-miR-583 hsa-miR-152-3p hsa-miR-143-3p hsa-miR-29a-3p hsa-miR-200c-3p hsa-miR-630
